Transcription factor: PRDM1 (PR/SET domain 1)
Species: Homo sapiens
Database: ChEA3 tissue library, circulatory
Content: genes co-expressed with the factor in samples of this tissue

Co-expressed genes (300):
IGSF6, MS4A4A, TNFAIP8, CTD-2062F14.2, C1QA, LCP2, KMO, CD53, FOS, SNX10, CTSS, SLAMF7, LRRC69, IL2RA, AQP9, FCER1G, ATP6V0D2, LILRB4, CCR5, MNDA, MAP3K8, LAX1, ST18, SLC25A53, CA2,
TNFSF14, PLA2G7, NCF2, IL2RG, ITGAX, NR4A2, ZNF567, CCDC152, SFRP2, WTAP, RSRC2, FCGR2B, PKD2L2, GGTA1P, THEMIS, CD83, HLA-DMA, HCAR2, FTLP5, PCDHGA10, SAMD3, BCL2A1, BIRC3, RASGEF1B, CD74,
TYROBP, TIMM8BP2, HLA-DRB1, CD3G, ZNF267, FCGR2A, HLA-DMB, GMFG, NFKBIA, G0S2, CD80, CCL3L3, LY86, IGHVII-30-43, ITGAM, FOLR2, CLEC2B, SAT1, SPP1, CXCL2, CCL3, HLA-DPB1, HCAR3, CPVL, SDS,
IRF8, RNF13, MTCO2P2, GCNA, APBB1IP, APOC1, PLEK, NACA3P, C1QB, NCF4, PYHIN1, EVI2B, C1orf162, OSM, CCL20, FTLP2, RCSD1, CH17-8C20.5, FTLP8, HLA-DRB3, ID2, HSPE1P4, GEM, RP11-368J21.3, TLR5,
CCL4, LAT, RIT1, PIK3R5, CXCL3, RP11-294J22.5, UNCX, TRGC2, CD8A, SSTR2, RPS23P8, CD300LF, HLA-DPA1, RP11-361A23.2, HSPA6, AIF1, TMEM176B, CHMP1B, SLAMF1, GADD45B, TRGC1, ATF3, CD84, CALHM6, AC004813.1,
RNASE6, FTLP15, ITGAL, LCK, AC109638.1, ICAM4, TRBC1, LY96, CD300LB, GNRHR2, NDUFC2-KCTD14, JAML, MTND1P23, RP11-251G23.2, TMIGD3, CLVS1, ZNG1B, CLIC2, DUSP10, RP11-686D22.10, HSPE1P3, MMP9, TRAC, HAVCR2, HES1,
EAF2, FCAR, ZBTB43, TXNP3, HMGB1P21, KLF10, AC092933.4, IFI30, TREM2, NLRP3, GNLY, PRXL2C, CCRL2, XCL2, NRBF2P3, CCL18, HLA-DRB7, TSLIG1, ARID4B, RPS27P27, TRAV6, APOE, AK6, PLBD1, RP11-12A2.1,
ZCCHC10, MOGAT1, ANKRD49, SLAMF6, CLDND1, IL18, HSPE1P1, CAMTA1, ZNHIT1P1, HEY1, RASGRP1, KLRB1, HLA-DRB5, HIGD1B, RP11-153I24.5, MAP1LC3B2, HNRNPA1P40, HLA-DQB1, ABHD3, LEKR1, CASP8, RP11-692N5.2, C5AR1, ZNF706, MTCO1P40,
TRAT1, RP11-758G22.1, DLX5, KRTAP3-2, LCP1, FPR3, MRNIP, HLA-DOA, CCL3L1, CD86, CCNL1, RBM22P2, OTOA, TBXAS1, TDO2, SULT1C2, SLC4A10, SLC31A2, RP3-477M7.6, HLA-DRA, HSPA1A, FPR1, ARC, MTCYBP4, PILRA,
DPYS, GLRX, IL2RB, MTND5P24, AOAH, NPL, EGR1, SLC9A4, EPC1, BIN2, HES5, RP11-583F2.1, CLLU1-AS1, CD226, ZC3H12D, RP11-34P1.2, PRF1, CNOT4, TOB1, VCPKMT, IL6R, RP11-471J7.1, TNFRSF9, MIR9-1HG, BTG1,
PSMC1P5, AC024060.1, SLAMF8, FOSB, CD3D, MMP12, LAMTOR3, CHURC1-FNTB, CLEC7A, CD72, ITGB2, SCIMP, P2RX7, ACSL6, DNAJB1, SEMA4A, SNX20, RYBP, DRC9, WAS, FGR, RASSF5, CCDC82, ABCB5, FTLP3,
CTB-63M22.1, DUSP2, RNASET2, RP11-347J14.4, PNRC1, CTD-2370N5.3, CD69, ZFP91-CNTF, TRBV20-1, CSGALNACT2, EVI2A, IQGAP2, CD52, TRDC, RGS17P1, RRN3P1, NFKB1, B2M, UTS2, RHOH, IL10RA, RP11-40C6.2, AKR7L, RP11-30B1.1, TIPARP
